# ZNF790 (zinc finger protein 790)

Organism: Homo sapiens
Source: ChEA3 tissue library, ovary
Content: genes co-expressed with the factor in samples of this tissue

Co-expressed genes (300):
CTC-543D15.1 CFAP53 RP11-297L17.6 WWP1P1 RP11-2J18.1 SRL ARSFP1 SLC25A6P5 EN1 MYMK KRT16P4 NAPSA IFT54 RP1-281H8.3 RP11-411B10.4 RP11-346J10.3 USP17L5 RP11-1360M22.10 RAP1AP RP11-325M4.2 RP11-334A14.2 AC092646.2 USP17L12 RP11-478L17.1 USP17L27
USP17L28 USP17L29 USP17L30 RAD17P1 OR5J1P RP11-552O4.2 AP000925.2 ZNF529 RP11-14J7.7 CTD-2014N11.1 CTSL3P CTD-3105H18.18 RANP7 ANXA2P1 OR7E105P UCMA SLX9P1 RP11-146N23.1 SRP68P2 KRTAP5-7 SYF2P2 RPS3AP24 RP4-562J12.1 NUFIP1P1 KRT8P29
RPL21P43 LRRC37A15P ALG1L8P AP1B1P1 PHB1P8 RP11-84O12.2 ATP5F1AP10 RP3-341D10.1 UBE2NP1 RP11-90H3.2 AC115115.4 PSAT1P1 KIR2DS5 RPL23AP21 ENTPD2 OR13E1P KCNK7 CFAP144 ZNF568 RP11-451O13.1 SLC39A6 SLC6A4 PRDX3P4 TCEAL2 NIPA2P1
AC012501.3 RPS4XP10 RP11-124L9.6 CTA-440B3.1 RP11-363H12.1 PDCD6IPP1 RPS4XP13 NUDT10 RP11-864N7.2 AC027612.1 PMS2P9 RP11-536C10.10 PTGES3P4 ARAP1 RP4-635A23.4 IGLV2-34 RASGEF1A KCTD9P4 RPS24P6 NCR2 VN1R108P CHCHD4P3 TPT1P13 SRSF11 CCT6P4
ASS1P12 ENPP7P6 FKBP4P1 PLS3 PHF2 BANF1P3 RP11-530A18.1 TXK LAPTM4BP1 RP11-88E18.1 MOXD1 OR56A4 TREML1 FNTB RP11-411B10.8 GPR35 WDR82P2 AP000721.4 FTH1P10 RP11-674I16.1 NT5CP1 KRT8P4 RP11-154P18.2 RP11-643G16.4 AC010980.2
PKNOX1 HPS4 RP11-92K2.2 PTMAP3 LUC7L2 THAP12P7 FAM161B RP11-154D3.1 ACTBP7 RP11-262D11.2 AC037459.4 RP11-568G11.4 AC013470.8 NOTO RP11-445P17.5 METTL21EP RP11-140L24.4 BSND ZFP14 CTD-3092A11.1 ZNF491 ANKDD1A C19orf67 C5orf46 OSTN
RP11-382N13.3 LEPR AC007325.3 AC023491.1 RP11-130L8.3 VNN3P R3HDM2 RP11-756P10.3 HTRA4 IGLV1-50 VIRMA RP11-423E7.1 OR2K2 CLK2P1 SGTB RP11-153M7.1 FAM90A17 RPL21P17 CENPP PNLIPRP1 NPM1P19 CRHR1 PHB1P19 EBF4 NIFKP4
MYO15A CDKAL1 FBXO24 ARHGAP19-SLIT1 NEXN WASF3 SLC29A4 RP11-745H7.1 ZNF875 AC113404.1 ZNF136 RP1-76C18.1 PDXDC2P PA2G4P4 AC096579.13 ZNF570 RP3-359N14.1 ZNF563 RAD54L2 DUSP15 RPS9P1 CCT6P2 RAD52 C20orf96 RTN3P1
RPL31P12 MARCKSL1P2 SETSIP ZBTB32 PPFIBP2 NRN1 YTHDC1 NTN5 NPM1P27 EIF3FP1 GNRH2 UNGP3 RP11-321E2.7 HSPA8P18 ZFP2 TGIF2-RAB5IF MSS51 PSPN GLUD1P2 ZNF420 RPS20P22 RP11-724O16.1 RPL7P37 MAS1 RP11-10G12.2
SLC34A3 RP11-2H8.3 BRD7P2 TSNAXIP1 ZNF611 SHOX NKG7 VWC2L CKLF-CMTM1 RP11-347H15.2 PLA2G4E HSPA8P9 HAS2 ZNF836 HMGB1P26 GAPDHP60 RTL5 ST13P15 RP11-159D12.5 DCANP1 RP11-490K7.1 GUSBP5 ENDOV PRR13P5 PRDM16
KCNK6 GPR173 DLGAP4 STMND1 INO80C KRT18P37 C12orf60 HSPA8P5 RP11-165H4.2 RP11-434C1.6 ZNF619 AK8 PLPP3 ZNF843 RP11-480G7.2 KRTCAP3 CUX2 RP9 SUCLG2P2 ZNF347 IL9R DR1 RIPOR3 ZDHHC24 RPEL1
RP11-453N18.1 RPL31P20 RPL6P27 LDHAL6CP GPR157 LYPD8 OVOL3 SBK1 POTEA AGTR1 MLC1 SPATA31G1 ZNF490 SIRT1 CYP20A1 ZACN TERF2IP ZNF829 LCNL1 SS18L1 ZIC1 AC068044.1 FSCN2 H4C14 TMEM231
